Organism: Homo sapiens
Source: Harmonizome dataset InterPro Predicted Protein Domain Annotations
Set type: protein domain
Association: protein-protein domain associations by sequence similarity to domain signatures
Measurement: association by computational motif search

Genes (11):
ASH1L BAHCC1 BAHD1 DNMT1 MTA1 MTA2 MTA3 ORC1 PBRM1 RERE TNRC18

Gene set: Bromo adjacent homology (BAH) domain
Link: https://www.ebi.ac.uk/interpro/entry/IPR001025
